# Abnormality Of Cardiovascular System Morphology

Organism: Homo sapiens
Source: Harmonizome dataset DisGeNET Gene-Disease Associations
Set type: disease
Association: gene-disease associations curated from genetic association studies
Measurement: genetic association by data aggregation from genome-wide association and other genetic association studies

Genes (195):
ACTG2, ACVR1, ADAP2, ADNP, ANKRD11, ANOS1, ARID1A, ARID1B, ARID2, ARNT2, ASXL1, ATP6V1B2, BBS12, BCOR, CC2D2A, CCDC141, CD96, CDK13, CDK8, CEP290, CHD7, CHDH, CHN1, CHRNA7, CHST3,
COL25A1, COL2A1, CTNND2, DAAM1, DCC, DEAF1, DHODH, DMPK, DMRT3, DPF2, DUSP6, DUX4, DVL1, DYNC2H1, DYNC2I1, DYNC2I2, EED, EFEMP2, ELN, EMG1, ERGIC1, ESCO2, EXT1, EYA1, EZH2,
FADD, FANCA, FANCB, FANCC, FANCD2, FANCE, FBN1, FEZF1, FGD1, FGF17, FGF20, FGF8, FGFR1, FGFR2, FGFR3, FLII, FLNA, FLRT3, FOXC1, FRAS1, FREM2, FRG1, FUZ, GATA4, GATA6,
GJA1, GJB3, GJB4, GLI3, GPC4, GPC6, GREB1L, GRIP1, HAND1, HAND2, HESX1, HS6ST1, HSPA5, HYLS1, IFT80, IGF2, IL17RD, IQSEC2, ISL1, ITGA8, ITPR1, JARID2, KCNH1, KDSR, KIF7,
KISS1R, KLHL7, KRAS, LIG4, LOX, LRP5, MAFB, MAP3K1, MID1, MKKS, NAA10, NFIX, NODAL, NPHP1, NR0B1, NR2F2, NR5A1, NSD1, NSMF, NSUN2, OPRD1, OTX2, PAH, PAX3, PDLIM5,
PEX5, PHGDH, PITX2, PNPLA6, POLR3A, PROK2, PROKR2, PSAT1, PTEN, PTPN11, RAI1, RARB, RB1, RBM10, RECQL4, RET, RIPK4, RPGRIP1L, RPS6KA3, SEMA3A, SEMA5A, SF3B4, SH3PXD2B, SIM1, SIN3A,
SLC26A2, SMAD1, SMARCA2, SMARCA4, SMARCB1, SMARCC2, SMARCE1, SMCHD1, SMG9, SOX10, SOX11, SOX2, SOX3, SOX4, SOX9, SPRY4, SRCAP, SRD5A3, SRY, STRA6, SUZ12, TACR3, TBX6, TCTN3, TGFB2,
TMEM138, TMEM216, TMEM231, TMEM237, TMEM94, TRIP11, TRPS1, TUBB, TWIST1, UBE3A, VAMP7, VANGL1, WASF2, WDR11, WDR35, WT1, WWOX, ZFPM2, ZIC3, ZNF423

Link: https://www.disgenet.org/browser/0/1/0/C4049796
